Gene list: Bradykinin
Organism: Homo sapiens
Source: Harmonizome dataset HMDB Metabolites of Enzymes
Set type: metabolite
Association: protein-metabolite associations by manual literature curation
Measurement: association by literature curation
A linear nonapeptide messenger belonging to the kinin group of proteins, with amino acid sequence RPPGFSPFR. Enzymatically produced from kallidin in the blood, it is a powerful vasodilator that causes smooth muscle contraction, and may mediate inflammation. (Chemical Entities of Biological Interest Ontology, CHEBI_3165)
Link: http://www.hmdb.ca/metabolites/HMDB04246

Genes (11):
- ACE (angiotensin I converting enzyme)
- AGTR1 (angiotensin II receptor type 1)
- BDKRB1 (bradykinin receptor B1)
- BDKRB2 (bradykinin receptor B2)
- ERAP1 (endoplasmic reticulum aminopeptidase 1)
- F12 (coagulation factor XII)
- IRAG1 (inositol 1,4,5-triphosphate receptor associated 1)
- KLKB1 (kallikrein B1)
- KNG1 (kininogen 1)
- NLN (neurolysin)
- RXFP4 (relaxin family peptide/INSL5 receptor 4)
